Gene set: regulation of cilium beat frequency
Species: Homo sapiens
Database: Harmonizome dataset GO Biological Process Annotations 2023
Description: Any process that modulates the frequency of cilium movement, the directed, self-propelled movement of a cilium. (Gene Ontology, GO_0003356)
Link: http://amigo.geneontology.org/amigo/term/GO_0003356
Set type: biological process
Association: gene-biological process associations from curated gene annotations
Measurement: association by literature curation

Genes (8):
- CYB5D1 (cytochrome b5 domain containing 1)
- DNAH11 (dynein axonemal heavy chain 11)
- ODAD2 (outer dynein arm docking complex subunit 2)
- CCDC40 (coiled-coil domain 40 molecular ruler complex subunit)
- CFAP43 (cilia and flagella associated protein 43)
- CCDC39 (coiled-coil domain 39 molecular ruler complex subunit)
- CFAP206 (cilia and flagella associated protein 206)
- DNAAF1 (dynein axonemal assembly factor 1)
